Organism: Homo sapiens
Source: miEAA, MNDR precursor

microRNAs (549):
hsa-mir-199a-2, hsa-mir-517c, hsa-mir-486-1, hsa-mir-365b, hsa-mir-190a, hsa-mir-922, hsa-mir-1915, hsa-mir-422a, hsa-mir-376b, hsa-mir-1302-2, hsa-mir-526a-2, hsa-mir-200b, hsa-mir-448, hsa-mir-217, hsa-mir-515-2, hsa-mir-583, hsa-mir-409, hsa-let-7c, hsa-mir-885, hsa-mir-1202, hsa-mir-369, hsa-mir-526a-1, hsa-mir-517a, hsa-mir-495, hsa-mir-516b-2,
hsa-mir-29a, hsa-mir-371a, hsa-mir-23b, hsa-mir-382, hsa-mir-2861, hsa-mir-499b, hsa-mir-26a-2, hsa-mir-362, hsa-mir-203a, hsa-mir-590, hsa-mir-1207, hsa-mir-296, hsa-mir-624, hsa-mir-378a, hsa-mir-455, hsa-mir-616, hsa-mir-365a, hsa-mir-130a, hsa-mir-765, hsa-mir-125a, hsa-mir-135a-1, hsa-mir-132, hsa-mir-27b, hsa-mir-134, hsa-mir-600,
hsa-mir-520g, hsa-mir-146b, hsa-mir-1302-7, hsa-mir-574, hsa-mir-567, hsa-mir-596, hsa-mir-621, hsa-mir-1224, hsa-mir-127, hsa-mir-1293, hsa-mir-331, hsa-mir-200c, hsa-mir-1286, hsa-mir-345, hsa-mir-525, hsa-mir-595, hsa-mir-124-3, hsa-mir-151b, hsa-mir-411, hsa-mir-518a-1, hsa-mir-513b, hsa-mir-1290, hsa-mir-320c-1, hsa-mir-433, hsa-mir-1303,
hsa-mir-550b-1, hsa-mir-26a-1, hsa-mir-103b-2, hsa-mir-372, hsa-mir-487a, hsa-mir-519d, hsa-mir-507, hsa-let-7e, hsa-mir-572, hsa-mir-363, hsa-mir-30c-2, hsa-mir-30d, hsa-mir-106a, hsa-mir-9-1, hsa-mir-545, hsa-mir-181b-1, hsa-mir-548a-1, hsa-mir-10b, hsa-mir-374b, hsa-mir-1271, hsa-mir-638, hsa-mir-1233-2, hsa-mir-744, hsa-mir-140, hsa-mir-214,
hsa-mir-378d-2, hsa-mir-205, hsa-mir-1302-3, hsa-mir-605, hsa-mir-192, hsa-mir-222, hsa-mir-617, hsa-mir-539, hsa-mir-519e, hsa-mir-544b, hsa-mir-133a-2, hsa-mir-30e, hsa-mir-516a-2, hsa-mir-301b, hsa-mir-1297, hsa-mir-513c, hsa-mir-126, hsa-mir-100, hsa-mir-124-2, hsa-mir-509-3, hsa-mir-519a-1, hsa-mir-514a-3, hsa-mir-450b, hsa-mir-16-1, hsa-mir-26b,
hsa-mir-136, hsa-mir-193b, hsa-mir-497, hsa-mir-155, hsa-mir-374a, hsa-mir-452, hsa-mir-593, hsa-mir-489, hsa-mir-133a-1, hsa-mir-320e, hsa-mir-599, hsa-mir-299, hsa-mir-320c-2, hsa-mir-610, hsa-mir-571, hsa-mir-1302-1, hsa-mir-432, hsa-mir-1236, hsa-mir-221, hsa-mir-378c, hsa-mir-302f, hsa-mir-449b, hsa-mir-718, hsa-mir-320d-2, hsa-mir-519a-2,
hsa-mir-504, hsa-mir-1181, hsa-mir-499a, hsa-let-7a-2, hsa-mir-3130-1, hsa-mir-138-1, hsa-mir-28, hsa-mir-1231, hsa-mir-196a-2, hsa-mir-96, hsa-mir-188, hsa-mir-1287, hsa-mir-135b, hsa-mir-668, hsa-mir-19a, hsa-mir-1245a, hsa-mir-500a, hsa-mir-1229, hsa-mir-542, hsa-mir-384, hsa-mir-520a, hsa-mir-548b, hsa-mir-202, hsa-mir-941-1, hsa-mir-330,
hsa-mir-376c, hsa-mir-518a-2, hsa-mir-509-2, hsa-mir-215, hsa-mir-1827, hsa-mir-662, hsa-mir-320d-1, hsa-mir-302a, hsa-mir-105-1, hsa-mir-584, hsa-mir-378b, hsa-mir-2355, hsa-mir-29c, hsa-mir-105-2, hsa-mir-769, hsa-mir-564, hsa-mir-511, hsa-mir-187, hsa-mir-637, hsa-mir-92a-2, hsa-mir-103a-1, hsa-mir-1228, hsa-mir-3179-3, hsa-mir-551a, hsa-mir-1180,
hsa-mir-1246, hsa-mir-647, hsa-mir-34c, hsa-let-7g, hsa-mir-524, hsa-mir-655, hsa-mir-501, hsa-mir-30b, hsa-mir-1233-1, hsa-mir-216a, hsa-mir-22, hsa-mir-297, hsa-mir-383, hsa-mir-589, hsa-mir-520f, hsa-mir-516a-1, hsa-mir-1-2, hsa-mir-34a, hsa-mir-208b, hsa-mir-99b, hsa-mir-186, hsa-mir-935, hsa-mir-378i, hsa-mir-450a-2, hsa-mir-663b,
hsa-mir-99a, hsa-mir-338, hsa-mir-519c, hsa-mir-767, hsa-mir-1302-4, hsa-mir-451b, hsa-mir-24-2, hsa-mir-561, hsa-mir-320b-2, hsa-mir-423, hsa-mir-302c, hsa-mir-144, hsa-mir-632, hsa-mir-95, hsa-mir-129-2, hsa-mir-183, hsa-mir-130b, hsa-mir-181a-2, hsa-mir-191, hsa-mir-204, hsa-mir-1247, hsa-mir-10a, hsa-mir-182, hsa-mir-659, hsa-mir-133b,
hsa-mir-630, hsa-mir-1471, hsa-mir-302e, hsa-mir-675, hsa-mir-378d-1, hsa-mir-181a-1, hsa-mir-575, hsa-mir-328, hsa-mir-658, hsa-mir-520d, hsa-mir-195, hsa-mir-129-1, hsa-let-7d, hsa-mir-29b-2, hsa-mir-198, hsa-mir-548d-2, hsa-mir-603, hsa-mir-153-2, hsa-mir-615, hsa-mir-378e, hsa-mir-19b-1, hsa-mir-410, hsa-mir-663a, hsa-mir-509-1, hsa-mir-601,
hsa-mir-454, hsa-mir-450a-1, hsa-mir-532, hsa-mir-1302-6, hsa-mir-515-1, hsa-mir-210, hsa-mir-1322, hsa-mir-7-2, hsa-mir-518e, hsa-mir-200a, hsa-mir-711, hsa-mir-1179, hsa-mir-325, hsa-let-7a-3, hsa-mir-503, hsa-mir-484, hsa-mir-7-1, hsa-mir-657, hsa-let-7a-1, hsa-mir-938, hsa-mir-664a, hsa-mir-370, hsa-mir-514a-2, hsa-mir-378g, hsa-mir-1285-2,
hsa-mir-671, hsa-mir-1469, hsa-mir-7-3, hsa-mir-550a-2, hsa-mir-199a-1, hsa-mir-592, hsa-mir-103b-1, hsa-mir-622, hsa-mir-523, hsa-mir-154, hsa-mir-190b, hsa-mir-1285-1, hsa-mir-381, hsa-mir-1299, hsa-mir-942, hsa-mir-33b, hsa-mir-135a-2, hsa-mir-361, hsa-mir-3940, hsa-mir-648, hsa-mir-107, hsa-mir-652, hsa-mir-185, hsa-mir-521-1, hsa-mir-627,
hsa-mir-323a, hsa-mir-614, hsa-mir-1256, hsa-mir-608, hsa-mir-944, hsa-mir-577, hsa-mir-1972-1, hsa-mir-933, hsa-mir-640, hsa-mir-557, hsa-mir-451a, hsa-mir-505, hsa-mir-142, hsa-mir-152, hsa-mir-17, hsa-mir-181d, hsa-mir-93, hsa-mir-642b, hsa-let-7b, hsa-mir-196b, hsa-mir-512-1, hsa-mir-216b, hsa-mir-941-4, hsa-mir-1302-8, hsa-mir-199b,
hsa-mir-3163, hsa-mir-491, hsa-mir-548c, hsa-mir-143, hsa-mir-122, hsa-mir-873, hsa-mir-425, hsa-mir-516b-1, hsa-mir-1183, hsa-mir-378h, hsa-mir-218-2, hsa-mir-521-2, hsa-mir-302d, hsa-mir-329-1, hsa-mir-660, hsa-mir-375, hsa-mir-1296, hsa-mir-550b-2, hsa-mir-320b-1, hsa-mir-1249, hsa-mir-145, hsa-let-7f-2, hsa-mir-1323, hsa-mir-301a, hsa-mir-320a,
hsa-mir-3130-2, hsa-mir-33a, hsa-mir-490, hsa-mir-941-3, hsa-mir-30c-1, hsa-mir-552, hsa-mir-128-2, hsa-mir-635, hsa-mir-1234, hsa-mir-16-2, hsa-mir-153-1, hsa-mir-520c, hsa-mir-429, hsa-mir-373, hsa-mir-181b-2, hsa-mir-92a-1, hsa-mir-424, hsa-mir-518b, hsa-mir-339, hsa-mir-520e, hsa-mir-146a, hsa-mir-300, hsa-let-7f-1, hsa-mir-3179-2, hsa-mir-612,
hsa-mir-101-2, hsa-mir-492, hsa-mir-106b, hsa-mir-625, hsa-mir-1909, hsa-mir-379, hsa-mir-125b-2, hsa-mir-548d-1, hsa-mir-212, hsa-mir-30a, hsa-mir-218-1, hsa-mir-27a, hsa-mir-18a, hsa-mir-298, hsa-mir-18b, hsa-mir-1227, hsa-mir-19b-2, hsa-mir-602, hsa-mir-4257, hsa-mir-1266, hsa-mir-3196, hsa-mir-487b, hsa-mir-197, hsa-mir-101-1, hsa-mir-211,
hsa-mir-654, hsa-mir-3151, hsa-mir-324, hsa-mir-1275, hsa-mir-326, hsa-mir-194-1, hsa-mir-323b, hsa-mir-208a, hsa-mir-31, hsa-mir-224, hsa-mir-147a, hsa-mir-1301, hsa-mir-510, hsa-mir-376a-2, hsa-mir-4306, hsa-mir-9-2, hsa-mir-337, hsa-mir-550a-3, hsa-mir-570, hsa-mir-21, hsa-mir-550a-1, hsa-mir-766, hsa-mir-598, hsa-mir-1302-5, hsa-mir-1305,
hsa-mir-508, hsa-mir-485, hsa-mir-335, hsa-mir-548a-3, hsa-mir-151a, hsa-mir-500b, hsa-mir-1273c, hsa-mir-513a-1, hsa-mir-302b, hsa-mir-98, hsa-mir-377, hsa-mir-569, hsa-mir-646, hsa-mir-148b, hsa-mir-9-3, hsa-mir-642a, hsa-mir-329-2, hsa-mir-449c, hsa-mir-2110, hsa-mir-874, hsa-mir-488, hsa-mir-125b-1, hsa-mir-25, hsa-mir-1-1, hsa-mir-340,
hsa-mir-346, hsa-mir-506, hsa-mir-1260a, hsa-mir-20b, hsa-mir-518c, hsa-mir-494, hsa-mir-760, hsa-mir-522, hsa-mir-449a, hsa-mir-3179-1, hsa-mir-138-2, hsa-mir-1245b, hsa-mir-1184-1, hsa-mir-34b, hsa-mir-498, hsa-mir-502, hsa-mir-139, hsa-mir-483, hsa-mir-514a-1, hsa-mir-103a-2, hsa-mir-193a, hsa-mir-367, hsa-mir-611, hsa-mir-591, hsa-mir-526b,
hsa-mir-378f, hsa-mir-636, hsa-mir-628, hsa-mir-519b, hsa-mir-421, hsa-mir-15a, hsa-mir-513a-2, hsa-mir-650, hsa-mir-29b-1, hsa-mir-20a, hsa-mir-512-2, hsa-mir-147b, hsa-mir-23a, hsa-mir-223, hsa-mir-493, hsa-mir-708, hsa-mir-342, hsa-mir-527, hsa-mir-92b, hsa-mir-3186, hsa-mir-181c, hsa-mir-3148, hsa-mir-24-1, hsa-mir-633, hsa-mir-150,
hsa-mir-431, hsa-mir-518f, hsa-mir-128-1, hsa-mir-520b, hsa-mir-544a, hsa-mir-619, hsa-mir-15b, hsa-mir-376a-1, hsa-mir-1258, hsa-mir-520h, hsa-mir-582, hsa-mir-124-1, hsa-mir-148a, hsa-mir-758, hsa-mir-629, hsa-let-7i, hsa-mir-548a-2, hsa-mir-32, hsa-mir-149, hsa-mir-661, hsa-mir-196a-1, hsa-mir-141, hsa-mir-194-2, hsa-mir-641

microRNA set: Schistosomiasis
